Organism: Rattus norvegicus
Source: Alliance of Genome Resources disease annotations
Evidence codes: IAGP association of genotype and phenotype; IDA direct assay; IEA electronic annotation; IEP expression pattern; IMP mutant phenotype

Associated genes (250):
- P2rx4: marker, IEP PMID:16497176
- Nr3c1: implicated, IMP PMID:21737535
- Corin: marker, IEP PMID:15155264; IEP PMID:15191894
- Adam17: marker, IEP PMID:22628376
- Grk1: implicated, IDA PMID:12456492
- Ucp3: marker, IEP PMID:20809120
- Adrb1: implicated, IMP PMID:19587314 | implicated via orthology, IEA based on ADRB1 (Hsa)
- Ren: marker via orthology, IEA based on REN (Hsa)
- Lgals3 (galectin 3): marker, IEP PMID:15520318
- Ppp1cc: marker, IEP PMID:26668322
- Dnmt1 (DNA methyltransferase 1): marker, IEP PMID:23573917
- Cdk9 (cyclin-dependent kinase 9): marker via orthology, IEA based on CDK9 (Hsa)
- Apln (apelin): marker, IEP PMID:17119870 | implicated, IDA PMID:17055480 | marker via orthology, IEA based on APLN (Hsa)
- Adrb2: implicated, IDA PMID:19587314 | marker, IEP PMID:20185685
- Rbm10: marker, IEP PMID:30257214
- Pld2 (phospholipase D2): marker, IEP PMID:15601581
- Grp: marker via orthology, IEA based on GRP (Hsa)
- Casq2 (calsequestrin 2): marker, IEP PMID:21565973
- Mmp14: marker, IEP PMID:10773235
- Eng: implicated, IDA PMID:20156938 | marker, IEP PMID:20156938
- Pde9a: marker via orthology, IEA based on PDE9A (Hsa) | implicated, IMP PMID:28649129
- Slc6a4: implicated via orthology, IEA based on SLC6A4 (Hsa)
- Grk2 (G protein-coupled receptor kinase 2): marker via orthology, IEA based on GRK2 (Hsa) | marker, IEP PMID:29247373; IEP PMID:9931137
- Hmox1: implicated, IMP PMID:23592614
- Prkcb: marker, IEP PMID:12392998
- Chrm4 (cholinergic receptor, muscarinic 4): marker, IEP PMID:16497176
- Adra2c: implicated via orthology, IEA based on ADRA2C (Hsa)
- Bcl2: marker, IEP PMID:18097624; IEP PMID:29746994
- Nos3: implicated, IMP PMID:16820570 | marker, IEP PMID:29351461
- Acan (aggrecan): marker, IEP PMID:24595230
- Phf6: implicated via orthology, IEA based on PHF6 (Hsa)
- Ampd1: implicated via orthology, IEA based on AMPD1 (Hsa)
- Postn: marker via orthology, IEA based on POSTN (Hsa) | implicated, IMP PMID:15381649; IDA PMID:15381649
- Dio3: marker, IEP PMID:18259611
- Ccl2: marker, IEP PMID:12950323
- Mir34a: marker, IEP PMID:29373037
- Igf1: marker, IEP PMID:12835956
- Cbl: implicated via orthology, IEA based on CBL (Hsa) | marker via orthology, IEA based on CBL (Hsa)
- Pln: implicated, IDA PMID:22947202; IDA PMID:22970977
- Cxcl1: marker, IEP PMID:19620882
- Cat: marker via orthology, IEA based on CAT (Hsa)
- Ucp2 (uncoupling protein 2): marker, IEP PMID:20809120; IEP PMID:20193183
- Gch1: marker, IEP PMID:30878404
- Tomm70: implicated, IDA PMID:24395194 | marker via orthology, IEA based on TOMM70 (Hsa)
- Epo: implicated via orthology, IEA based on EPO (Hsa)
- Scnn1g: marker, IEP PMID:26297031
- Tnfrsf1b: implicated via orthology, IEA based on TNFRSF1B (Hsa)
- Mas1: marker, IEP PMID:21963897
- Hmgb1-ps34: marker via orthology, IEA based on HMGB1 (Hsa)
- Slc22a5: marker, IEP PMID:22796714
- Fto: marker via orthology, IEA based on FTO (Hsa)
- Ntm: marker via orthology, IEA based on NTM (Hsa)
- Eya4: implicated via orthology, IEA based on EYA4 (Hsa)
- Arrb1: implicated, IMP PMID:21232674
- Htr2a: implicated, IDA PMID:16002744
- Rnls (renalase, FAD-dependent amine oxidase): marker, IEP PMID:21297953
- Alox12: marker, IEP PMID:15623566
- Erbb4: marker, IEP PMID:10421602
- Med1: implicated via orthology, IEA based on Med1 (Mmu)
- Ace2: marker via orthology, IEA based on ACE2 (Hsa) | implicated via orthology, IEA based on Ace2 (Mmu)
- Slc8a1: marker, IEP PMID:17536604
- Sox2: implicated, IMP PMID:34321385
- Mmp2: marker via orthology, IEA based on MMP2 (Hsa) | marker, IEP PMID:10773234
- Scn8a: marker, IEP PMID:19584134
- Nos1ap (nitric oxide synthase 1 adaptor protein): marker, IEP PMID:21831995
- Faslg: marker, IEP PMID:29746994
- Hsf1: marker, IEP PMID:24285117
- Kcnk2: marker, IEP PMID:25016242
- Agxt2: implicated via orthology, IEA based on AGXT2 (Hsa)
- Ramp2 (receptor activity modifying protein 2): marker, IEP PMID:12623952
- Foxc2: marker via orthology, IEA based on FOXC2 (Hsa)
- Grk3: marker via orthology, IEA based on GRK3 (Hsa)
- Mmp9: marker via orthology, IEA based on MMP9 (Hsa) | marker, IEP PMID:17913382 | implicated, IDA PMID:11342481
- Ccn1: marker via orthology, IEA based on CCN1 (Hsa)
- Prkaca: implicated via orthology, IEA based on PRKACA (Hsa)
- Th: marker, IEP PMID:21287352
- Fxyd1 (FXYD domain-containing ion transport regulator 1): marker, IEP PMID:26668322
- Oprk1: marker, IEP PMID:26365878
- Nisch: implicated via orthology, IEA based on NISCH (Hsa)
- Cst3: marker via orthology, IEA based on CST3 (Hsa)
- Timp4: marker, IEP PMID:10773234
- Foxo1: marker via orthology, IEA based on FOXO1 (Hsa)
- Mme: marker, IEP PMID:12383878
- Cyp11b2: marker, IEP PMID:19571523
- Alox15: marker, IEP PMID:16497176; IEP PMID:34958945
- Mir27a (microRNA 27a): marker, IEP PMID:29373037
- Cacna1c: implicated via orthology, IEA based on CACNA1C (Hsa)
- Sri (sorcin): marker, IEP PMID:12754254; IEP PMID:20945956
- Adm: implicated, IDA PMID:12623952
- Pla2g7: marker via orthology, IEA based on PLA2G7 (Hsa)
- Irx1: implicated, IDA PMID:31640472
- Yy1: implicated via orthology, IEA based on YY1 (Hsa)
- Scnn1b (sodium channel epithelial 1 subunit beta): marker, IEP PMID:26297031
- Gatm: marker via orthology, IEA based on GATM (Hsa)
- Cflar: marker via orthology, IEA based on CFLAR (Hsa)
- Aoc3: marker via orthology, IEA based on AOC3 (Hsa)
- Cxcr4: implicated via orthology, IEA based on Cxcr4 (Mmu)
- Adora1 (adenosine A1 receptor): implicated via orthology, IEA based on ADORA1 (Hsa)
- Uts2: marker via orthology, IEA based on UTS2 (Hsa)
- Inhba: marker, IEP PMID:22884154 | marker via orthology, IEA based on INHBA (Hsa)
- Htr2b: marker, IEP PMID:17936780
- Myh6: marker, IEP PMID:18088389 | marker via orthology, IEA based on MYH6 (Hsa)
- Foxp1: marker via orthology, IEA based on FOXP1 (Hsa)
- Gp6: marker via orthology, IEA based on GP6 (Hsa)
- Timp1: marker, IEP PMID:10773234
- Mtor: marker via orthology, IEA based on MTOR (Hsa)
- Prkar2a: implicated via orthology, IEA based on PRKAR2A (Hsa)
- Fosl1: marker, IEP PMID:15623567
- Hmgb1-ps33 (high-mobility group box 1, pseudogene 33): marker via orthology, IEA based on HMGB1 (Hsa)
- Dmd: implicated, IMP PMID:41502415; IMP (Dmd<em1Gene>) PMID:41502415
- Nppb: marker via orthology, IEA based on NPPB (Hsa) | marker, IEP PMID:1831369
- Grk5: marker via orthology, IEA based on GRK5 (Hsa)
- Selp: marker, IEP PMID:19193626
- Rrad: marker via orthology, IEA based on RRAD (Hsa)
- Cd40lg: marker via orthology, IEA based on CD40LG (Hsa)
- Becn1: marker, IEP PMID:18619688
- Hif1a: marker, IEP PMID:17582388
- Lepr: implicated, IAGP PMID:32710530
- Creb1: marker, IEP PMID:22523357 | implicated, IDA PMID:34373768
- Retn: marker via orthology, IEA based on RETN (Hsa)
- Agtr1a (angiotensin II receptor, type 1a): implicated, IMP PMID:21963897
- Ager: marker via orthology, IEA based on AGER (Hsa)
- Mmp13 (matrix metallopeptidase 13): marker, IEP PMID:10773235; IEP PMID:10773234
- Casp12: marker, IEP PMID:18787714; IEP PMID:27346262
- Hmgb1l2: marker via orthology, IEA based on HMGB1 (Hsa)
- Havcr1l2: marker via orthology, IEA based on HAVCR1 (Hsa)
- Mtpn: implicated via orthology, IEA based on Mtpn (Mmu)
- Ezh2: implicated via orthology, IEA based on EZH2 (Hsa)
- Tnf: implicated, IMP PMID:11668085; IMP PMID:15210453 | marker, IEP PMID:28939262 | implicated via orthology, IEA based on Tnf (Mmu) | marker via orthology, IEA based on TNF (Hsa)
- Esrra: marker via orthology, IEA based on ESRRA (Hsa)
- Fkbp1b: marker, IEP PMID:17637193
- Mir145: marker, IEP PMID:28051023; IEP PMID:32554856
- Ucn2: marker via orthology, IEA based on UCN2 (Hsa)
- Agtr2: marker, IEP PMID:18768398; IEP PMID:21963897
- Csrp3: implicated via orthology, IEA based on Csrp3 (Mmu)
- Mir143: marker via orthology, IEA based on MIR143 (Hsa)
- Il17a: marker, IEP PMID:19909738 | implicated, IMP PMID:19527710
- Mir30e: marker, IEP PMID:25950484
- Pdyn: marker, IEP PMID:26365878
- Agt: marker, IEP PMID:21963897 | implicated via orthology, IEA based on AGT (Hsa) | marker via orthology, IEA based on AGT (Hsa)
- Srsf2: implicated via orthology, IEA based on SRSF2 (Hsa)
- Prkca: marker, IEP PMID:17556659
- Npy: marker, IEP PMID:17804485
- Edn1: marker, IEP PMID:10199843 | marker via orthology, IEA based on EDN1 (Hsa) | implicated via orthology, IEA based on EDN1 (Hsa)
- Timp2 (TIMP metallopeptidase inhibitor 2): marker, IEP PMID:10773234
- Hamp: marker via orthology, IEA based on HAMP (Hsa)
- Ucn: marker via orthology, IEA based on UCN (Hsa)
- Nppa: marker via orthology, IEA based on NPPA (Hsa) | implicated, IDA PMID:23931972
- Nme2-ps1: marker via orthology, IEA based on NME2 (Hsa)
- Endog: marker, IEP PMID:17292393
- Scn5a: marker, IEP PMID:19584134
- Lif: marker, IEP PMID:20051627
- Ppp2cal1: marker via orthology, IEA based on PPP2CA (Hsa)
- Erbb2: marker, IEP PMID:10421602
- Casp3: marker, IEP PMID:29746994
- Ankrd23: marker via orthology, IEA based on ANKRD23 (Hsa)
- Slc9a1: implicated via orthology, IEA based on SLC9A1 (Hsa)
- Bax: marker, IEP PMID:18097624; IEP PMID:29746994
- Havcr1l1: marker via orthology, IEA based on HAVCR1 (Hsa)
- Il6: marker, IEP PMID:18280594; IEP PMID:28939262 | implicated, IDA PMID:18999900
- Mir28: marker, IEP PMID:29373037
- Hbegf (heparin-binding EGF-like growth factor): implicated via orthology, IEA based on HBEGF (Hsa)
- Sra1: marker via orthology, IEA based on SRA1 (Hsa)
- Hp: marker, IEP PMID:23494325
- Hmgb1l5: marker via orthology, IEA based on HMGB1 (Hsa)
- Fads2 (fatty acid desaturase 2): marker, IEP PMID:22796714 | implicated, IMP PMID:24284026
- Atp2a2: implicated, IDA PMID:21691940
- Ppp2ca: marker via orthology, IEA based on PPP2CA (Hsa)
- Mmp1b: implicated via orthology, IEA based on MMP1 (Hsa)
- Mmp8: marker, IEP PMID:10773235
- Ece1: implicated, IMP PMID:19596829 | marker, IEP PMID:9595392 | marker via orthology, IEA based on ECE1 (Hsa)
- H19: marker via orthology, IEA based on H19 (Hsa)
- Ccr2: implicated via orthology, IEA based on CCR2 (Hsa)
- Hmgb1-ps8: marker via orthology, IEA based on HMGB1 (Hsa)
- Nos2: marker, IEP PMID:11790707
- Cx3cr1 (C-X3-C motif chemokine receptor 1): marker, IEP PMID:24036597
- Apoe: implicated via orthology, IEA based on APOE (Hsa)
- Rac1: implicated, IAGP PMID:12642504
- Cyp1a2: marker, IEP PMID:34958945
- Birc5: marker, IEP PMID:16257070
- Chek2: marker via orthology, IEA based on CHEK2 (Hsa)
- Fth1: marker, IEP PMID:18992754
- Foxp4: marker via orthology, IEA based on FOXP4 (Hsa)
- Mylk: marker via orthology, IEA based on MYLK (Hsa)
- Nfe2l2: marker, IEP PMID:29373037
- Sod2 (superoxide dismutase 2): implicated via orthology, IEA based on Sod2 (Mmu)
- Ddr1: marker, IEP PMID:16497176
- Srf: marker via orthology, IEA based on SRF (Hsa)
- Ptgis (prostaglandin I2 synthase): implicated, IDA PMID:27802898
- Timd2 (T-cell immunoglobulin and mucin domain containing 2): marker via orthology, IEA based on HAVCR1 (Hsa)
- Mir210: marker via orthology, IEA based on MIR210 (Hsa)
- Pgf: implicated, IDA PMID:19327525
- Rpph1: marker via orthology, IEA based on RPPH1 (Hsa)
- Bnip3: implicated, IMP PMID:23508759
- Gnb1: implicated via orthology, IEA based on GNB1 (Hsa)
- Mdh2: implicated, IDA PMID:16786185
- Il10: marker, IEP PMID:16461369; IEP PMID:23778495; IEP PMID:28939262
- Ntrk2: marker, IEP PMID:20353035
- Opa1: marker, IEP PMID:19493956 | marker via orthology, IEA based on OPA1 (Hsa)
- Nptxr: marker, IEP PMID:16497176
- Sirt3: marker, IEP PMID:22155497
- Rapgef3: marker via orthology, IEA based on RAPGEF3 (Hsa)
- Rbp4: marker via orthology, IEA based on RBP4 (Hsa)
- Mmp1 (matrix metallopeptidase 1): implicated via orthology, IEA based on MMP1 (Hsa) | implicated, IDA PMID:21866669
- Smc1a (structural maintenance of chromosomes 1A): implicated via orthology, IEA based on SMC1A (Hsa)
- Hoxa11-as: marker via orthology, IEA based on HOXA11-AS (Hsa)
- Parp1: implicated, IMP PMID:19443425
- Myod1: implicated, IDA PMID:20060348
- Myocd: implicated, IMP PMID:30971740 | marker via orthology, IEA based on MYOCD (Hsa)
- Calr: implicated via orthology, IEA based on Calr (Mmu)
- Fas (Fas cell surface death receptor): marker via orthology, IEA based on FAS (Hsa) | marker, IEP PMID:29746994
- Ep300: implicated via orthology, IEA based on EP300 (Hsa)
- Ncam1 (neural cell adhesion molecule 1): marker, IEP PMID:19853610
- Ogt: marker, IEP PMID:22128088
- Havcr1: marker, IEP PMID:22367506 | marker via orthology, IEA based on HAVCR1 (Hsa)
- Hmgb1: implicated, IMP PMID:24204700 | marker via orthology, IEA based on HMGB1 (Hsa)
- Ltbp2: marker via orthology, IEA based on LTBP2 (Hsa) | marker, IEP PMID:30213070
- Pth: marker via orthology, IEA based on PTH (Hsa)
- Ryr1: implicated via orthology, IEA based on RYR1 (Hsa)
- Fads1: marker, IEP PMID:22796714
- Adrb3: marker, IEP PMID:21549119 | marker via orthology, IEA based on ADRB3 (Hsa)
- Ryr2: implicated, IDA PMID:16483256
- Slc2a4: marker via orthology, IEA based on SLC2A4 (Hsa)
- Cs: implicated, IDA PMID:23099843; IDA PMID:7484170 | marker, IEP PMID:28492791
- Ppargc1a: implicated via orthology, IEA based on Ppargc1a (Mmu) | marker, IEP PMID:22523357
- Cyp4f5: marker, IEP PMID:16497176
- Chrna4: marker, IEP PMID:16497176
- Adipoq: marker via orthology, IEA based on ADIPOQ (Hsa)
- Mstn (myostatin): marker, IEP PMID:16968467
- Foxc1: marker via orthology, IEA based on FOXC1 (Hsa)
- Kcne1: marker via orthology, IEA based on KCNE1 (Hsa) | marker, IEP PMID:16497176
- Mir21: marker via orthology, IEA based on MIR21 (Hsa) | implicated, IMP PMID:28760335 | marker, IEP PMID:19043405
- Myh7 (myosin heavy chain 7): marker, IEP PMID:18088389
- Ace: marker, IEP PMID:15894569 | implicated, IMP PMID:19620082; IMP PMID:22123369
- Mir423: marker via orthology, IEA based on MIR423 (Hsa)
- Apoa1: marker via orthology, IEA based on APOA1 (Hsa)
- Fos: marker, IEP PMID:15623567
- Nme2: marker via orthology, IEA based on NME2 (Hsa)
- Dyrk1a (dual specificity tyrosine phosphorylation regulated kinase 1A): implicated, IMP PMID:26067684
- Plcd1: implicated, IDA PMID:11181012
- Chi3l1: marker via orthology, IEA based on CHI3L1 (Hsa)
- Tnfrsf11b: marker, IEP PMID:15883214
- Dynll1: marker, IEP PMID:23832698
- Ngfr: marker, IEP PMID:16497176
- Gnaq: implicated via orthology, IEA based on GNAQ (Hsa), Gnaq (Mmu); IEA based on GNAQ (Hsa)
- Il6r: marker, IEP PMID:17095650
- Mmp3: marker via orthology, IEA based on MMP3 (Hsa)
- Casp1: marker via orthology, IEA based on CASP1 (Hsa)
- Alb: marker via orthology, IEA based on ALB (Hsa)
- Nos1: marker, IEP PMID:23832698; IEP PMID:15466641

Further genes annotated to more specific terms (41):
Sox17, Acsl3, Abcc8, Itgb3, Kng2l1, Smad9, Pparg, Mfn2, Bmpr2, Itpr1, Trim63, Vip, Fgfr2, Ccl5, Ckb, Il18, Ppa2, Adra2b, Id1, Tnfsf4, Kcnk3, Cav1, Slc9a3, Ckm, Nnmt,
Il27, Gas5, Capns1, Trpm4, Mir23a, Cx3cl1, Atp13a3, Atg7, F2, Hspa1a, Apob, Fbxo32, Kng1, Ank2, Adora2a, Mfn1

Disease: congestive heart failure
A heart disease that is characterized by any structural or functional cardiac disorder that impairs the ability of the heart to fill with or pump a sufficient amount of blood throughout the body.
Identifier: DOID:6000
Synonyms: Cardiac Failure; CHF; congestive cardiac failure; congestive heart disease; Heart Decompensation; Heart Failure
Parent terms: is a heart disease
Child terms with annotated genes: cardiac arrest (20); Cor pulmonale (26); Ventricular Dysfunction (12); systolic heart failure (2); diastolic heart failure (2)
